# quinoprotein glucose dehydrogenase activity

Organism: Escherichia coli K-12
Source: Gene Ontology annotations
Aspect: molecular function
Evidence codes: IBA biological aspect of ancestor; IDA direct assay; IEA electronic annotation

Catalysis of the reaction: D-glucose + ubiquinone = D-glucono-1,5-lactone + ubiquinol.

Genes annotated directly (1):
- gcd (quinoprotein glucose dehydrogenase): enables, IDA PMID:8509415; IEA; IBA

Identifier: GO:0008876
Synonyms: glucose dehydrogenase (pyrroloquinoline-quinone) activity
Parent terms: is a glucose dehydrogenase activity; is a oxidoreductase activity, acting on the CH-OH group of donors, quinone or similar compound as acceptor
